Organism: Mus musculus
Source: Alliance of Genome Resources curated wild-type expression
Aspect: anatomical structure

Genes expressed here (6):
- Col1a1 (collagen, type I, alpha 1): (TS26, RNA in situ) PMID:8204907
- Col2a1 (collagen, type II, alpha 1): (TS23, RNA in situ) PMID:8405667
- Esr1 (estrogen receptor 1 (alpha)): (TS24, immunohistochemistry) PMID:18513276
- Grb10 (growth factor receptor bound protein 10): (TS22, knock-in reporter) PMID:12829789
- Stc1 (stanniocalcin 1): (TS23, immunohistochemistry) PMID:11691643; (TS23, RNA in situ) PMID:11691643
- Tle3 (transducin-like enhancer of split 3): (TS22, RNA in situ) PMID:8645603

Structure: C2 vertebra
Identifier: EMAPA:19432
Parent terms: part of cervical vertebra
